# PPP2R2A

Organism: Homo sapiens
Source: miEAA, miRTarBase mature

microRNAs (72):
hsa-miR-4801, hsa-miR-7515, hsa-miR-555, hsa-miR-30a-5p, hsa-miR-218-5p, hsa-miR-939-5p, hsa-miR-6805-5p, hsa-let-7c-5p, hsa-miR-221-3p, hsa-miR-1-3p, hsa-miR-155-5p, hsa-miR-4695-5p, hsa-let-7g-5p, hsa-miR-548az-5p, hsa-miR-6864-5p, hsa-miR-5197-3p, hsa-miR-409-3p, hsa-miR-98-5p, hsa-let-7b-5p, hsa-miR-143-3p, hsa-miR-6809-5p, hsa-miR-766-5p, hsa-miR-3202, hsa-miR-101-3p, hsa-miR-31-5p,
hsa-miR-1185-5p, hsa-miR-6088, hsa-miR-6745, hsa-let-7a-5p, hsa-let-7i-5p, hsa-miR-92a-3p, hsa-miR-3605-5p, hsa-miR-665, hsa-miR-548ap-3p, hsa-miR-363-5p, hsa-miR-6797-5p, hsa-miR-548t-3p, hsa-miR-3910, hsa-miR-1249-5p, hsa-miR-6081, hsa-let-7e-5p, hsa-miR-6515-5p, hsa-miR-144-3p, hsa-miR-4770, hsa-miR-548aa, hsa-miR-4274, hsa-miR-1343-5p, hsa-let-7d-5p, hsa-miR-548ao-3p, hsa-miR-4719,
hsa-miR-3179, hsa-miR-605-3p, hsa-miR-4458, hsa-miR-551b-5p, hsa-miR-20a-5p, hsa-miR-17-5p, hsa-miR-4796-3p, hsa-miR-548v, hsa-miR-3679-5p, hsa-miR-4731-3p, hsa-let-7f-5p, hsa-miR-7847-3p, hsa-miR-4533, hsa-miR-154-5p, hsa-miR-4500, hsa-miR-455-3p, hsa-miR-556-5p, hsa-miR-6880-5p, hsa-miR-222-3p, hsa-miR-548t-5p, hsa-miR-187-5p, hsa-miR-26b-5p
